Disease: herpes simplex virus keratitis
Species: Homo sapiens
Database: Rat Genome Database disease ontology annotations
Description: A keratitis that has material basis in herpes simplex type infection.
Identifier: DOID:0080158
Synonyms: herpes simplex keratitides; Herpes Simplex Keratitis; Keratitis, Herpetic; ocular herpes simplex
Parent terms: is a keratitis; is a herpes simplex; is a Viral Eye Infections
Evidence codes: IDA direct assay; IEP expression pattern; ISO sequence orthology

Genes annotated directly (23):
- IFNG (interferon gamma): ISO PMID:12162877
- IL21 (interleukin 21): treatment, ISO PMID:21204603; ISO PMID:29370719
- TLR2 (toll like receptor 2): ISO PMID:17686871
- CXCR3 (C-X-C motif chemokine receptor 3): ISO PMID:18798077
- IL1RN (interleukin 1 receptor antagonist): treatment, IDA PMID:15258192
- ATM (ATM serine/threonine kinase): ameliorates, ISO PMID:24370835
- TLR4 (toll like receptor 4): IEP PMID:17667620; ISO PMID:17686871
- RNASEL (ribonuclease L): treatment, ISO PMID:15670795
- IL1B (interleukin 1 beta): ISO PMID:10624423
- CCL20 (C-C motif chemokine ligand 20): ISO PMID:15287366
- APOE (apolipoprotein E): treatment, IDA PMID:18515564
- IL10 (interleukin 10): treatment, ISO PMID:22467659
- CCR6 (C-C motif chemokine receptor 6): ISO PMID:15287366
- IL23A (interleukin 23 subunit alpha): ISO PMID:12162874
- EIF2AK2 (eukaryotic translation initiation factor 2 alpha kinase 2): treatment, ISO PMID:15670795
- KDR (kinase insert domain receptor): ISO PMID:16951377 | treatment, ISO PMID:16951377
- STAT4 (signal transducer and activator of transcription 4): susceptibility, ISO PMID:17266445
- CCR5 (C-C motif chemokine receptor 5): ISO PMID:16476970; ISO PMID:18798077
- TNF (tumor necrosis factor): ISO PMID:10624423; ISO PMID:12162877
- IFNB1 (interferon beta 1): treatment, ISO PMID:15670795
- TLR9 (toll like receptor 9): ISO PMID:17686871
- CCL2 (C-C motif chemokine ligand 2): severity, ISO PMID:16997857
- CD274 (CD274 molecule): ISO PMID:16253242
